# progressive pseudorheumatoid arthropathy of childhood

Organism: Homo sapiens
Source: Rat Genome Database disease ontology annotations
Evidence codes: EXP inferred from experiment; IAGP association of genotype and phenotype; ISS sequence or structural similarity

A osteochondrodysplasia characterized by autosomal recessive inheritance with typical onset around 3 years of age, progressive severe degenerative joint disease, platyspondyly, epiphyseal enlargement but absence of inflammatory joint disease that has material basis in homozygous or compound heterozygous mutation in the CHST3 gene on chromosome 10q22.

Genes annotated directly (1):
- CCN6 (cellular communication network factor 6): EXP from CTD; IAGP from ClinVar; IAGP from OMIM; 12 more

Identifier: DOID:0090004
Synonyms: CCN6-RELATED CONDITION; PPAC; PPD; progressive pseudorheumatoid dysplasia; SEDT-PA; spondyloepiphyseal dysplasia tarda-progressive arthropathy syndrome
Parent terms: is a autosomal recessive disease; is a osteochondrodysplasia; is a arthropathy
